Organism: Drosophila melanogaster
Source: Alliance of Genome Resources curated wild-type expression

Genes expressed here (10):
- sqh (spaghetti squash): (embryonic stage 14, immunohistochemistry) PMID:20920606
- robo2 (roundabout 2): (embryonic stage 14, immunohistochemistry) PMID:18250318
- ken (ken and barbie): (embryonic stage 16, RNA in situ) PMID:10349629
- krz (kurtz): (embryonic stage 17, northern) PMID:10880488
- Doc1 (Dorsocross1): (embryonic stage 16, immunohistochemistry) PMID:12783790; (embryonic stage 15, immunohistochemistry) PMID:12783790
- Doc2 (Dorsocross2): (embryonic stage 16, immunohistochemistry) PMID:12783790; (embryonic stage 15, immunohistochemistry) PMID:12783790
- Optix (optix): (embryonic stage, RNA in situ) PMID:10381573
- robo1 (roundabout 1): (embryonic stage 14, immunohistochemistry) PMID:18250318
- Doc3 (Dorsocross3): (embryonic stage 16, immunohistochemistry) PMID:12783790; (embryonic stage 15, immunohistochemistry) PMID:12783790
- Antp (Antennapedia): (larval stage, protein expression)

Further genes annotated to more specific terms (104):
Tsf2 CG9717 Aldh-III Cyp301a1 mirr frac CG13606 apt shg IP3K2 zen2 Prip CG8312 CG8568 Epg5 chas MSBP kune BicD Cda5 Jupiter slow CG17780 CG15544 Osi2
CG1136 oc CG5455 CG34375 ems Nrt RapGAP1 Obp56a Pura bowl caup CG14636 Pgant2 Ddc Est17 Pepck1 Ance lbe cold nw CG10359 ImpL1 pasi1 dan CG6040
CG42748 CG42342 pot CG13847 mmd TwdlD CG12268 lov dbo Qsox1 NetB CG8388 Fatp2 CG4511 yellow-b Dll CG9008 eya Osi14 rib CrebA crok CG17781 Cpr97Ea Sema5c
CG3376 Cpr62Bc raw CG14110 CG2150 mth Tb cnc Lac Vdup1 mld CG9691 eg CG17786 CG8927 ed St1 knk CG30440 sala E(spl)mbeta-HLH Meltrin CG8736 CG42319 D
egr Vajk4 Nepl15 CG10657

Structure: dorsal pouch
Epidermal pouch in the head of the embryo or larva.
Identifier: FBbt:00005807
Parent terms: is a epidermis
Child terms with annotated genes: embryonic/larval dorsal pouch (7); embryonic dorsal pouch (98)
